# negative regulation of DNA replication (GO:0008156)

Organism: Drosophila melanogaster
Source: FlyEnrichr library GO Biological Process GeneRIF
Set type: genes linked to the term through PubMed papers that mention both

Genes (16):
BRWD3, Cdk2, CycE, Dref, dup, e(r), E2f1, EcR, Hira, Mi-2, pzg, Rbf, slmb, Snp, Trf2, yem
